nucleobase catabolic process
Homo sapiens, Harmonizome dataset GO Biological Process Annotations 2023

The chemical reactions and pathways resulting in the breakdown of a nucleobase, a nitrogenous base that is a constituent of a nucleic acid. (Gene Ontology, GO_0046113)

Link: http://amigo.geneontology.org/amigo/term/GO_0046113
Set type: biological process
Association: gene-biological process associations from curated gene annotations
Measurement: association by literature curation

Genes (7):
CRMP1, DPYD, DPYS, DPYSL2, DPYSL3, DPYSL4, DPYSL5
